# molecular function inhibitor activity

Organism: Schizosaccharomyces pombe
Source: Gene Ontology annotations
Aspect: molecular function
Evidence codes: EXP inferred from experiment

A molecular function regulator that inhibits or decreases the activity of its target via non-covalent binding that does not result in covalent modification to the target.

Genes annotated directly (3):
- mad2 (mitotic spindle checkpoint protein Mad2): contributes to, EXP (has input slp1; part of mitotic spindle assembly checkpoint signaling) PMID:22437499
- erh1 (protein erh1): enables, EXP (has input mmi1) PMID:32546512
- mad3 (mitotic spindle checkpoint protein Mad3): contributes to, EXP (has input slp1; part of mitotic spindle assembly checkpoint signaling) PMID:22437499

Further genes annotated to more specific terms (39):
- ubi4 (ubiquitin)
- skb15 (p21-activated protein kinase inhibitor Skb15)
- spd1 (ribonucleotide reductase (RNR) inhibitor)
- fub1 (PI31 proteasome inhibitor domain-containing protein)
- yta4 (ATPase Msp1)
- ice2 (family protein ICE2)
- igo1 (serine/threonine protein phosphatase inhibitor Igo1)
- mpg2 (mannose-1-phosphate guanyltransferase)
- glm1 (glomulin)
- SPOM_SPAC6B12.13 (protein phosphatase inhibitor)
- pbi2 (proteinase B inhibitor Pbi2)
- spa1 (ornithine decarboxylase antizyme spa1)
- arb1 (argonaute inhibitor protein 1)
- nif1 (SEL1/TPR repeat protein, protein kinase inhibitor Nif1)
- oxr1 (V-type ATPase inhibitor and disassembly protein in response to oxidative stress Oxr1)
- mei3 (meiosis inducing protein Mei3;protein Mei3)
- sti1 (chaperone activator Sti1)
- cut2 (securin cut2)
- SPOM_SPBC115.03 (gfo/idh/mocA family oxidoreductase)
- inh1 (ATPase inhibitor)
- pot1 (shelterin complex subunit Pot1)
- sds23 (protein sds23)
- glm2 (ubiquitin-protein transferase inhibitor Glm2)
- zds1 (zds family phosphatase type A regulator Zds1)
- mes1 (protein Mes1)
- ecl3 (protein Ecl3)
- ecl1 (extender of chronological lifespan protein Ecl1)
- ckb2 (CK2 family regulatory subunit protein)
- glc8 (protein phosphatase regulatory subunit Glc8)
- spd2 (ribonucleotide reductase (RNR) inhibitor family)
- cgs1 (cAMP-dependent protein kinase regulatory subunit Cgs1)
- tif211 (translation initiation factor eIF2 subunit alpha)
- hal3 (thymidylate synthase)
- tma19 (translationally-controlled tumor protein)
- SPOM_SPAC26H5.09C (gfo/idh/mocA family oxidoreductase)
- ecl2 (protein Ecl2)
- nro1 (protein Nro1)
- rum1 (CDK inhibitor Rum1)
- sfp47 (SH3 domain-containing protein)

Identifier: GO:0140678
Parent terms: is a molecular function regulator activity
Child terms with annotated genes: enzyme inhibitor activity (37); ATPase inhibitor activity (3)
